Conus gloriamaris: curated Gene Ontology annotations
Source: UniProt-GOA
Evidence codes: EXP inferred from experiment

extracellular region (cellular component, GO:0005576)
- Q9TWM7 (Delta-conotoxin GmVIA): located in, EXP PMID:7918355
